nickel toxicity resistant
Caenorhabditis elegans, WormBase phenotype annotations

Animals fail to exhibit toxicity to the concentration of nickel that elicits a response in control animals. Alternatively, animals require increased concentration or longer exposure to this compound to elicit the response compared to control animals. In C. elegans toxic responses to nickel include delayed development or lethality.

Identifier: WBPhenotype:0002258
Parent terms: is a metal response variant; is a chemical resistant

Genes whose perturbation gives this phenotype (2):
- haly-1 (Histidine ammonia-lyase): (allele) WBPaper00038278
- natc-1 (Protein MAK10 homolog): (allele) WBPaper00045887
